# nucleolus

Organism: Homo sapiens
Source: Harmonizome dataset COMPARTMENTS Experimental Protein Localization Evidence Scores
Set type: cellular component
Association: protein-cellular component associations by integrating evidence from experimental studies
Measurement: association by data aggregation

A small, dense body one or more of which are present in the nucleus of eukaryotic cells. It is rich in RNA and protein, is not bounded by a limiting membrane, and is not seen during mitosis. Its prime function is the transcription of the nucleolar DNA into 45S ribosomal-precursor RNA, the processing of this RNA into 5.8S, 18S, and 28S components of ribosomal RNA, and the association of these components with 5S RNA and proteins synthesized outside the nucleolus. This association results in the formation of ribonucleoprotein precursors; these pass into the cytoplasm and mature into the 40S and 60S subunits of the ribosome. (Gene Ontology, GO_0005730)

Genes (991):
NOLC1 RRP1B RRP1 DDX21 KRI1 NOP58 UTP6 CFAP97 EBNA1BP2 PLPP4 RSL1D1 CTSB NOC2L AKAP4 CCDC86 NFKBIE IP6K1 DNTTIP2 IFI16 ANKRD40 RIF1 CCDC136 PES1 SURF6 SURF2
RPUSD3 INTS4 ACTL6B DCXR RAD51 MRM2 ODF2L GNL2 MKI67 ZNF519 NDE1 SRFBP1 ACAP2 TBL3 DKC1 NOP56 CRBN UBTF NOP53 CDHR3 TUT4 NOP14 XRN2 ACTL9 POLR1G
ARHGAP11A SYNJ2 LRRC71 POLR1A NIFK TNFAIP1 OSCP1 NUCLEOLIN RESF1 BMS1 USP36 DDX18 FMR1NB POLR1F EXOSC9 PCGF5 GTPBP4 CC2D1A CDKN2A MEOX1 ZCCHC7 POLR2F PDCD11 BYSL CFAP95
SUB1 KRR1 USF3 BRF2 RRP15 BCLAF1 GINM1 FNBP1 EIF3F ZNF507 TCOF1 SPATA32 BRIX1 TTF1 KNOP1 WDR3 NPM1 C10orf95 PUM3 NSRP1 BPGM ZNF800 ETV4 KDM5D NSMAF
NOP2 RIMKLA MPHOSPH10 FSAF1 C8orf48 SMARCA4 KRT80 SUPT20H CCDC59 CPS1 ZSCAN1 SLC35F4 EXOC4 HMGXB3 CCDC137 ZNF669 GSTM3 CATSPERQ FRMD8 CPNE3 LSM7 ATXN7L2 ZBTB43 EEFSEC NIBAN2
PDRG1 TREX1 NCF2 PDZD8 OSGIN2 IRAK4 ANKEF1 OTULINL PDLIM5 ATXN2 CCDC61 IER5 PPFIA3 BUD23 MRPL53 SEPTIN5 NEK1 NPM3 ARFGAP2 TSPOAP1 TRO CUTC DUS3L FIGNL1 SDR9C7
VWA5B2 PUS7L MED27 MED21 GLCCI1 ZBTB5 NUAK2 NUAK1 C1orf50 USP28 BNIP2 H1-10 MTDH DYRK1A THAP6 HOMER2 CXXC5 ATE1 TSG101 FIRRM PDIA5 MCEE OSBP TXNDC2 PRMT7
LRWD1 HEATR1 HEATR3 N4BP1 KALRN ADM TMEM120B DHX57 PRMT5 ZNF668 SLBP GCKR ZSCAN25 PNKP CHCHD1 TUB COX10 RABGAP1L PPP2R3A CA13 HEXD ACTL7A SPNS1 WDR55 MACIR
TACC2 IRS1 DNTTIP1 TRA2A ECHDC3 GFPT1 BHLHE40 ANKS6 ERMP1 ATF3 RPL34 RPL26L1 DIMT1 SLC28A3 ZNF320 ATP8B2 MAGED2 PLK4 PLK1 CCDC34 CCDC38 ENSA KIF2B TMEM143 RPS3A
URB2 ZBTB33 ZBTB37 TRIM41 SREBF2 SMIM8 EHBP1L1 CSNK1D BMAL2 ZNF354A HMGN2 HMGN5 MON2 PFDN2 PFDN1 S100A2 ATG10 FAM174C PEX14 ZNF106 LRCH2 LRCH1 PRKAB1 PJA1 ABCF2
ABCF3 HIF1A NOC4L C19orf25 DCUN1D5 RPS19BP1 TIAM2 GSKIP ZNF75A LARS2 ATPAF1 CCBE1 OSBPL3 FAM3A MT-ATP8 CCDC148 CCDC149 LCORL OLIG2 NOL6 STAG3 CCT5 SNAP25 SIRT7 SIRT2
CRYL1 VRK1 COA4 RBM3 HAUS7 UBE2T SWI5 TSEN15 SNX7 NOL8 DENND5B RPP30 TCHHL1 RPP38 RPL13A SLC30A5 HMGA1 MED16 MED12 SNX5 NAA10 SEPTIN7 LY6K COL13A1 MBIP
IQGAP3 TXNRD1 LTV1 SMC6 CCDC88C NCAPD2 ZNF687 METTL5 METTL1 TOX4 ANAPC11 MYC TRMT1L ABHD14B AATF DTD1 CYB5D2 VSIG4 TEX264 TAF13 GATA3 FRMD4B HSPA12B MRPS31 SPC24
TERB2 DNAL4 NUB1 NFATC3 ATP2B1 GSS P3H1 NOP16 MIS18BP1 CRACR2A KDM4A DTYMK STK24 CCDC127 GLI3 ORC1 CHLSN ARFIP2 STARD7 SAMD15 CMAS PGRMC1 SOCS7 SANBR PPM1B
PPM1E NLK GON7 RECQL5 RNMT NFIC YAP1 FKBP5 GORAB PIM1 GRAMD2A CDV3 PRRC2C PHF12 VGLL4 VGLL3 QTGAL SPRY3 TGDS YIPF6 SAPCD2 NFIB NOM1 ZNF77 ZNF76
ZNF71 ALDOC BMPR1B STAT1 NIN LINGO2 RPL10A RRS1 CRAMP1 HTRA2 RPL21 RPL26 SNAPIN SEPHS2 TMEM42 DMAC2 RPN1 SRPK2 DAP3 TTK ARMC9 HJURP ACSL5 AP1AR NEURL4
ACTA2 SP110 RBL2 BCAM HS1BP3 STX16 STX17 LSM3 RSPH4A SLC1A3 LPIN1 ZMYM4 XKR4 ELAVL1 PHRF1 MLH1 CRY1 TMA7 PIGR PIGO TIMCC SRSF9 SRSF5 NDRG4 MYBL1
FAM32A DNAJC8 DNAJC6 RNF157 DDX46 DDX47 DDX49 SNRPA ATP9A RRP36 SMPDL3A SHC1 SERGEF TAOK2 ANGPT4 CDK5RAP3 EIF2B5 RETSAT RRN3 ZNF16 DTL ATP6V1F GCLC BTN3A3 NELL2
RAE1 ARID3A ZCCHC2 ZCCHC9 PARP2 CYB5R1 BCAR1 LURAP1L SIX1 MCM10 CAMK4 SLFN13 RCOR3 PTMS GOLGA3 ABCC4 ABCC8 BAZ1B NUSAP1 CD2 SEPTIN2 TIMM13 UBLCP1 PRSS12 ING1
SUMO1 POLR2G RBMX2 ULBP3 TMA16 MRPL3 MRPL4 SH3PXD2B FAR2 MTMR4 TACSTD2 DEPDC1 IWS1 TRMT5 TRMT6 A2M PODXL TIFA RPL19 RPL18 RPL13 ICE2 STXBP1 DEPDC7 UTP23
HMCN1 RPS11 MLLT1 THUMPD3 RBBP5 RBM34 RBBP8 RBBP9 ATP6AP2 FEZ2 IFI27L2 RMC1 HINT3 RNASEH1 DMP1 KCNC4 ZSWIM1 LRP12 INO80C INO80E WASL TRIM68 STAR REXO4 REXO2
LTBP1 TFPT TLE1 LSM14B SIGIRR TNFRSF21 TRIM52 DIAPH3 KIF3B CAGE1 C22orf46P ATRX RPS23 RPS26 C2CD4B RABAC1 PHF2 GNL3L TMEM131L GAR1 GTF3C1 SPATA2 SRP54 PHAF1 SLAIN2
FAM193B BCL2L1 CKAP5 PAGE1 CTTNBP2NL PFKL PHF6 CLDND1 COQ5 PHF3 FBXW10B FBH1 ZCCHC10 DDX24 RNF125 MRPL17 KLK10 PTDSS2 THYN1 SSB ZNF593 MRI1 HELQ ANKFN1 RAB29
DAB2 SFR1 ZNF428 NUP155 NUP153 LIAT1 ZNF146 ZNF140 MS4A8 TEKT2 CDCA8 KXD1 DHX9 EFCAB7 MYBBP1A HEATR5B BMAL1 S100A13 TYMSOS BTNL8 PXMP4 PRSS8 GPBP1 KIF9 OTUD7A
PSMD1 KDM7A RNF111 ZC3H14 UTP3 STON2 EDN1 AHDC1 MALT1 ZFAND2B MAN1A2 CERS5 ATP2C1 TRAPPC11 MXI1 TBC1D13 GLOD4 ACVR1 ZNF622 FEN1 RPL3 RPL5 RPL4 RPL9 RPL8
EEF1D MPND FOXJ2 CIPC OARD1 ZSCAN16 SMIM20 ZNF787 RNFT1 PCNX4 SCML1 SCML2 SUPT16H EDF1 MRPS18C VPS25 C1orf159 MKRN2 ABTB1 FOXM1 PSMD10 RDM1 GPR157 EZR ACTN4
ACTN1 ACTN2 ZNF415 RIN2 HDDC2 KLHDC4 SERPINB1 OSR1 KLHL18 CAPS2 ANAPC5 NSD2 AGPS EEIG2 CHMP6 KCTD17 FAM204A WDR18 WDR12 EFCAB14 EFCAB13 ADIPOR2 REG1B REG1A OPTN
FKBP14 SORBS1 MCL1 TTC27 TTC28 TP53I3 PIMREG CCDC175 LRRC23 LYAR PTPN18 ERGIC2 FKBP15 FBXO11 CDC42EP3 RSRC2 MGA MPHOSPH6 MPHOSPH8 LAMB3 DYNC1I2 PCSK7 NDEL1 ILF3 MAP1S
STEEP1 PHACTR2 PSMD13 WDCP DCTN3 TSR2 ARL2 RBM28 KBTBD2 KBTBD7 TPPP3 CAMSAP1 PPIB PPID RRP8 LRRC7 DCTN6 SPTY2D1 KDM2A NTMT2 CCDC106 SGF29 EXOC3-AS1 CAMLG MAP2
LRP4 MKNK2 ZNF275 ZNF276 ABCB8 AGAP2 TXN2 RPL7A H1-2 MRPS9 AEN TAF4B CYTH1 NLE1 SIPA1 TRIM3 ZFHX4 MOB2 EXOSC10 LEUTX SOS1 CAB39 USP6NL RPAP2 PNO1
RPAIN PWP1 PWP2 AFF4 CTSV FANCG UBXN11 IDI1 RYK RTF2 MAP3K9 MDN1 MED8 SLIT2 XPO6 IQSEC1 EEF1B2 STN1 STAG2 NRG2 SNX15 SNX16 POFUT1 AMPD3 UTP18
EN1 ELL3 POLR1B TRAF6 RCN2 GPRC5B SMARCB1 SUCO CSTB AXIN1 PITX1 RUSF1 KIF1B GALNT6 CRELD1 BPTF DNAH5 DDX55 DDX51 DDX50 DDX52 RIOK1 ALG14 ESF1 SLC38A10
KCTD6 NXF1 SS18L2 ZNF404 DDAH1 SPIN4 POPDC3 ZNF397 AFG2B SGMS1 C2CD2L TXN PAPSS1 DCAF10 DCAF13 DPH6 MED12L TOP2A S100A3 TPCN2 ACAT2 PPP1R7 NOVA1 PSTK PRDM10
CAPG CHD2 CHD3 RASSF4 MYO10 MRPL23 CDK12 MMP24 PELP1 CDKN1B LARP4 RAPGEFL1 RNF8 SMDT1 C1D METTL25B GET3 LBX2 CSKMT B3GNT5 DNAJA2 RAC1 LARP4B NBEAL1 PRDM1
C12orf43 DNHD1 KANSL3 TRIB3 MIF4GD MEAK7 ARID5A FLOT2 IDH3G CMSS1 FTSJ3 MYL5 CFLAR DPYSL2 ATG4A BEGAIN ZC3H15 THSD4 ETV6 BORA MAP2K5 PBDC1 CLEC16A VPS50 FGF5
SLC19A2 MRTO4 PBXIP1 MTCL2 C11orf68 TRDMT1 SPATS2L DTWD1 ATP5PD ACADVL MRPL40 APBA2 CDCA7L ALAS1 LIG1 TMEM187 USO1 AKAP11 ABHD3 UTP11 DNAJC28 PPDPF CALML5 ZFP64 WDR74
ZNF670 RIOX2 PDCD7 NUFIP1 MIX23 VCF1 UBFD1 SCAF11 CFAP36 ATOSB ATOSA VILL NSUN5 CDC5L TCEA1 ERICH1 SMAD7 PHLDA2 LRRC40 LRRC47 PYCARD VAX1 THAP12 RREB1 TFAP2C
TMCC1 CCM2 COIL MARCKS SPG11 LLGL1 FNDC9 XPC PPCS OSER1 NCKAP5 UBR3 AGPAT4 PTPN6 EVC MSL3 SYTL3 DGAT1 CECR2 TICAM1 GALNT11 SCAND3 TEX35 SMG6 CPT2
HOMEZ INPP5J BARD1 NOL11 EIF3A EIF3L KIF18B KRABD3 GSTO1 GSTO2 GRWD1 ZBED5 DDX10 APOL6 STOX1 IPO9 SLC7A5 PARN PRRX1 SKP2 INCENP TULP3 TBCA AK9 WDFY3
TBC1D20 FADS3 CMPK1 TMX1 AKR1A1 FSTL5 USP37 NGDN MMP9 CERCAM STARD13 PAFAH1B2 PELO GREB1L DLG3 PSPC1
